Organism: Mus musculus
Source: Gene Ontology annotations
Aspect: cellular component
Evidence codes: IBA biological aspect of ancestor; IEA electronic annotation; ISO sequence orthology

Genes annotated directly (2):
- Cdc7 (cell division cycle 7): part of, IEA; ISO
- Dbf4 (DBF4 zinc finger): part of, IBA; IEA; ISO

GO term: Dbf4-dependent protein kinase complex
A heterodimeric protein complex required for the activation of DNA replication origins; comprises a catalytic subunit and a regulatory subunit (in Saccharomyces, Cdc7p and Dbf4p, respectively); complexes identified in other species generally contain proteins related to the Saccharomyces proteins.
Identifier: GO:0031431
Synonyms: DDK
Parent terms: is a nuclear protein-containing complex; is a serine/threonine protein kinase complex
